# cellular response to light stimulus

Organism: Macaca mulatta
Source: Gene Ontology annotations
Aspect: biological process
Evidence codes: IBA biological aspect of ancestor; IEA electronic annotation

Any process that results in a change in state or activity of a cell (in terms of movement, secretion, enzyme production, gene expression, etc.) as a result of a light stimulus, electromagnetic radiation of wavelengths classified as infrared, visible or ultraviolet light.

Genes annotated directly (2):
- OPN5 (opsin 5): involved in, IBA; IEA
- TRPM1 (transient receptor potential cation channel subfamily M member 1): involved in, IEA

Genes annotated directly: involved in, IBA (8):
OPN1LW, OPN1MW, OPN1SW, OPN3, OPN4, RGR, RHO, RRH

Further genes annotated to more specific terms (66):
- A0A1I7Q488
- ACTR5 (actin related protein 5)
- ATR (ATR serine/threonine kinase)
- AURKB (aurora kinase B)
- BAK1 (BCL2 antagonist/killer 1)
- CASP9 (caspase 9)
- CDKN1A (cyclin dependent kinase inhibitor 1A)
- CERS1 (ceramide synthase 1)
- CRIP1 (cysteine rich protein 1)
- CUL4A (cullin 4A)
- CUL4B (cullin 4B)
- DDB1 (damage specific DNA binding protein 1)
- DDB2 (damage specific DNA binding protein 2)
- DHX36 (DEAH-box helicase 36)
- DSG1 (desmoglein 1)
- EIF2S1 (eukaryotic translation initiation factor 2 subunit alpha)
- ERCC1 (ERCC excision repair 1, endonuclease non-catalytic subunit)
- ERCC4 (ERCC excision repair 4, endonuclease catalytic subunit)
- GNAT2 (G protein subunit alpha transducin 2)
- HYAL1 (hyaluronidase 1)
- HYAL2 (hyaluronidase 2)
- HYAL3 (hyaluronidase 3)
- INO80 (INO80 complex ATPase subunit)
- LOC114675515
- MAP3K20 (mitogen-activated protein kinase kinase kinase 20)
- MAPK11 (mitogen-activated protein kinase 11)
- MAPK13 (mitogen-activated protein kinase 13)
- MAPK14 (mitogen-activated protein kinase 14)
- METTL3 (methyltransferase 3, N6-adenosine-methyltransferase complex catalytic subunit)
- MFAP4 (microfibril associated protein 4)
- MME (membrane metalloendopeptidase)
- MMP1 (matrix metallopeptidase 1)
- MMP2 (matrix metallopeptidase 2)
- MMP3 (matrix metallopeptidase 3)
- MMP9 (matrix metallopeptidase 9)
- MYC (MYC proto-oncogene, bHLH transcription factor)
- N4BP1 (NEDD4 binding protein 1)
- NEDD4 (NEDD4 E3 ubiquitin protein ligase)
- NLRP1 (NLR family pyrin domain containing 1)
- NOC2L (NOC2 like nucleolar associated transcriptional repressor)
- NPM1 (nucleophosmin 1)
- PARP1 (poly(ADP-ribose) polymerase 1)
- PDE6C (phosphodiesterase 6C)
- POLD3 (DNA polymerase delta 3, accessory subunit)
- POLK (DNA polymerase kappa)
- PRKCD (protein kinase C delta)
- PTPRK (protein tyrosine phosphatase receptor type K)
- RBX1 (ring-box 1)
- RHBDD1 (rhomboid domain containing 1)
- RHNO1 (RAD9-HUS1-RAD1 interacting nuclear orphan 1)
- RPL26 (ribosomal protein L26)
- RUVBL2 (RuvB like AAA ATPase 2)
- SDE2 (SDE2 telomere maintenance homolog)
- SIRT1 (sirtuin 1)
- SLC24A4 (solute carrier family 24 member 4)
- SMPD1 (sphingomyelin phosphodiesterase 1)
- STK11 (serine/threonine kinase 11)
- TAF1 (TATA-box binding protein associated factor 1)
- TIMP1 (TIMP metallopeptidase inhibitor 1)
- TMEM161A (transmembrane protein 161A)
- TP53 (tumor protein p53)
- TRIAP1 (TP53 regulated inhibitor of apoptosis 1)
- XPA (XPA, DNA damage recognition and repair factor)
- XPC (XPC complex subunit, DNA damage recognition and repair factor)
- YY1 (YY1 transcription factor)
- ZBTB1 (zinc finger and BTB domain containing 1)

Identifier: GO:0071482
Parent terms: is a response to light stimulus; is a cellular response to radiation
Child terms with annotated genes: G protein-coupled opsin signaling pathway (4); cellular response to UV (66); cellular response to light intensity (1)
